GO term: unfolded protein holdase activity
Species: Rattus norvegicus
Database: Gene Ontology annotations
Description: A protein carrier activity that binds to a protein in an unfolded state and escorts it to an acceptor molecule or to a specific location. The unfolded protein carrier prevents aggregation of the target protein while its being delivers to its final destination.
Identifier: GO:0140309
Synonyms: holdase; holdase-carrier chaperone; unfolded protein carrier activity
Parent terms: is a protein carrier activity
Aspect: molecular function
Evidence codes: IEA electronic annotation; ISO sequence orthology; ISS sequence or structural similarity

Genes annotated directly (4):
- Aip (AHR interacting HSP90 co-chaperone): enables, ISS (part of protein maturation); ISO
- Pfdn2 (prefoldin subunit 2): enables, ISO
- Ttc1 (tetratricopeptide repeat domain 1): enables, ISO
- Pfdn1 (prefoldin subunit 1): enables, ISO

Genes annotated directly: enables, IEA; ISO (6):
Dnajb11 Pfdn4 Pfdn5 Pfdn6 Timm10 Timm9
